Organism: Rattus norvegicus
Source: Gene Ontology annotations
Aspect: biological process
Evidence codes: IEA electronic annotation; IEP expression pattern; ISO sequence orthology; ISS sequence or structural similarity

Genes annotated directly (12):
- Hmgb1 (high mobility group box 1): involved in, IEP PMID:32664441
- Slc29a1 (solute carrier family 29 member 1): involved in, IEP PMID:23893122
- Hyal1 (hyaluronidase 1): involved in, ISS; ISO
- Tnf (tumor necrosis factor): involved in, IEP PMID:32664441
- Grin2b (glutamate ionotropic receptor NMDA type subunit 2B): involved in, IEP PMID:32664441
- Slc7a11 (solute carrier family 7 member 11): involved in, IEP PMID:27199635
- Mdm2 (MDM2 proto-oncogene): involved in, IEA; ISO
- Grm5 (glutamate metabotropic receptor 5): involved in, IEP PMID:32664441
- Zc3h8 (zinc finger CCCH type containing 8): involved in, IEA; ISO
- Hsp90aa1 (heat shock protein 90 alpha family class A member 1): involved in, ISS
- Slc1a2 (solute carrier family 1 member 2): involved in, IEP PMID:23893122; IEP PMID:24535561; IEP PMID:27060486; IEP PMID:27199635; 2 more
- Ager (advanced glycosylation end product-specific receptor): involved in, IEP PMID:32664441

Genes annotated directly: involved in, ISO (7):
Ets1, Hpse, Hyal2, Hyal3, Skil, Tp53, Vps54

Genes annotated directly: acts upstream of or within, ISO (10):
- Id1 (inhibitor of DNA binding 1)
- Jak1 (Janus kinase 1)
- Cyb5r4 (cytochrome b5 reductase 4)
- Rsrc1 (arginine and serine rich coiled-coil 1)
- Jak2 (Janus kinase 2)
- Endog (endonuclease G)
- Ppp2cb (protein phosphatase 2 catalytic subunit beta)
- Ciita (class II, major histocompatibility complex, transactivator)
- Alpl (alkaline phosphatase, biomineralization associated)
- Slc1a3 (solute carrier family 1 member 3)

Further genes annotated to more specific terms (49):
Hdac2, Rasgrf1, Gria4, Hnf4a, Hsd17b3, Hspa5, Hmbs, Xbp1, Crip1, Kat7, Urod, Atp7a, Actr3, Gria3, Kdm5b, Sirt1, Scn3a, Grin1, Txn1, Kdm1a, Ehmt2, Grin2a, Rab10, Hdac8, Ezh2,
Cyp11a1, Hif1a, Mef2c, Ep300, Pla2g4a, Ehmt1, Hsd3b1, Cdkn1b, Mir208b, Ppp1r15a, Prl, Star, Cyp17a1, Kdm6b, Gria2, Gria1, Srd5a1, Il1b, Abcb1a, Gfer, Actr2, Pla2g4f, Egr1, Slc9a1

GO term: response to antibiotic
Any process that results in a change in state or activity of a cell or an organism (in terms of movement, secretion, enzyme production, gene expression, etc.) as a result of an antibiotic stimulus. An antibiotic is a chemical substance produced by a microorganism which has the capacity to inhibit the growth of or to kill other microorganisms.
Identifier: GO:0046677
Parent terms: is a response to chemical
Child terms with annotated genes: response to trichostatin A (10); response to fungicide (20); cellular response to antibiotic (34); response to actinomycin D (3)
